Organism: Danio rerio
Source: ZFIN single-gene phenotypes, by affected structure or process
Aspect: biological process

Genes whose perturbation gives this phenotype (3):
- dzip1 (DAZ interacting zinc finger protein 1): (disrupted) dzip1<ts294e/ts294e> ZDB-PUB-091221-24; (disrupted) WT + MO1-dzip1 ZDB-PUB-091221-24
- odad3 (outer dynein arm docking complex subunit 3): (disrupted) WT + MO2-odad3 ZDB-PUB-131024-15
- stk36 (serine/threonine kinase 36 (fused homolog, Drosophila)): (disrupted) AB + MO1-stk36 + MO4-tp53 ZDB-PUB-090324-16

Further genes annotated to more specific terms (1):
ruvbl2

Phenotype: axoneme assembly
The assembly and organization of an axoneme, the bundle of microtubules and associated proteins that forms the core of cilia (also called flagella) in eukaryotic cells and is responsible for their movements.
Identifier: GO:0035082
Synonyms: ciliary axoneme assembly; cilium axoneme assembly; flagellar axoneme assembly; flagellum axoneme assembly
Parent terms: is a microtubule bundle formation; is a cellular component assembly; part of cilium assembly
Child terms with annotated genes: axonemal dynein complex assembly (1)
